Methanococcus maripaludis C5: curated Gene Ontology annotations
Source: UniProt-GOA
Evidence codes: IPI physical interaction; ISS sequence or structural similarity

L-cysteine desulfhydrase activity (molecular function, GO:0080146)
- MmarC5_0110 (L-cysteine desulfidase): enables, ISS

L-fuculose-phosphate aldolase activity (molecular function, GO:0008738)
- fucA (L-fuculose phosphate aldolase): enables, ISS

UDP-N-acetyl-D-mannosamine dehydrogenase activity (molecular function, GO:0089714)
- wecC (UDP-N-acetyl-D-mannosamine dehydrogenase): enables, ISS

glycine-tRNA ligase activity (molecular function, GO:0004820)
- glyS (Glycine--tRNA ligase): enables, ISS

identical protein binding (molecular function, GO:0042802)
- MmarC5_0767 (DNA repair protein): enables, IPI with UniProtKB:A4FXZ3 PMID:26996962

protein dimerization activity (molecular function, GO:0046983)
- glyS: enables, ISS

zinc ion binding (molecular function, GO:0008270)
- fucA: enables, ISS

proteasome core complex, alpha-subunit complex (cellular component, GO:0019773)
- psmA (Proteasome subunit alpha): part of, ISS
